# GO0071313 cellular response to caffeine

Organism: Rattus norvegicus
Source: miEAA, miRWalk GO mature

microRNAs (1):
rno-miR-1-3p
